Organism: Homo sapiens
Source: miEAA, NPInter mature

microRNAs (21):
hsa-miR-33b-3p, hsa-miR-370-3p, hsa-miR-31-5p, hsa-miR-429, hsa-miR-135b-5p, hsa-miR-296-3p, hsa-miR-3064-3p, hsa-miR-455-3p, hsa-miR-4676-3p, hsa-miR-200b-5p, hsa-miR-670-5p, hsa-miR-361-3p, hsa-miR-149-3p, hsa-miR-33a-3p, hsa-miR-193b-3p, hsa-miR-217-5p, hsa-miR-214-5p, hsa-miR-22-3p, hsa-miR-371a-3p, hsa-miR-6504-3p, hsa-miR-493-5p

microRNA set: AP1G2
